glutathione metabolic process (GO:0006749)
Rattus norvegicus, miEAA, GO Annotations indirect mature

microRNAs (7):
rno-miR-1-3p, rno-miR-145-5p, rno-miR-181a-5p, rno-miR-290, rno-miR-292-5p, rno-miR-34a-5p, rno-miR-93-5p
